Organism: Homo sapiens
Source: Enrichr library GTEx Tissues V8 2023
Set type: genes expressed above or below average in a tissue or tissue sample
Resource: https://gtexportal.org/home/

Up-regulated or higher (100):
CATSPERB, CLDN10, AMY1C, PRSS1, GPHA2, PNLIPRP2, EPB41L4B, CELA3B, CLPSL1, FAM3B, AMY1A, GNMT, AQP12B, KIRREL2, AMY2A, LHFPL5, HOMER2, AQP8, OR6M1, GRPR, CLPSL2, KLK1, PDCD4, CELA3A, PDIA2,
CTRC, FKBP11, PRSS3, PNLIPRP1, PRSS2, FBXW12, TECPR1, CHST4, GPR150, AKR7A3, G6PC2, RNF186, XBP1, BNIP3, TMEM97, IL22RA1, SEL1L, REG1B, RBPJL, PKHD1, ARL5C, P4HB, OR4D5, PDX1, GPR119,
PTF1A, KCNK16, PRDX4, GUCA1C, BHLHA15, INS, NR5A2, SLC39A5, AMY1B, MNX1, CPA2, CTRB2, ANXA4, SERPINI2, PLA2G1B, TPST2, CPA1, PGGHG, SCTR, ERO1B, CUZD1, CTRL, GCG, SYCN, GLP1R,
GP2, GATM, OR10G4, ONECUT1, SLC30A2, CLPS, SLC30A8, REG1A, CPB1, ERICH5, TMED6, CEL, CELA2A, AMY2B, SPINK1, PNLIP, SLC43A1, TRPV6, CTRB1, SLC38A5, AQP12A, CFTR, ERP27, SLC4A4, CELA2B

Gene list: Pancreas Male 60-69
